myocardial precursor
Danio rerio, FishEnrichr library Phenotype GeneRIF

Set type: genes linked to the term through PubMed papers that mention both

Genes (13):
- 192346
- cdx4 (caudal type homeobox 4)
- fn1a (fibronectin 1a)
- gna13b (G protein subunit alpha 13b)
- grk3 (G protein-coupled receptor kinase 3)
- grk5 (G protein-coupled receptor kinase 5)
- itga5 (integrin subunit alpha 5)
- s1pr2 (sphingosine-1-phosphate receptor 2)
- snai1b (snail family zinc finger 1b)
- spns2 (SPNS lysolipid transporter 2, sphingosine-1-phosphate)
- tac1 (tachykinin precursor 1)
- wwtr1 (WW domain containing transcription regulator 1)
- yap1 (Yes1 associated transcriptional regulator)
